# RFX7 (regulatory factor X7)

Organism: Homo sapiens
Source: ChEA3 tissue library, lymphatic
Content: genes co-expressed with the factor in samples of this tissue

Co-expressed genes (300):
PRRC2C SETD2 TAB2 HIVEP1 KMT2A GATAD2B SIN3A PHF3 EMSY KMT2E KAT6A PRDM2 BACH2 MED13 NPAT SERTAD2 PIAS1 NIPBL PATL1 SP1 ATP5MFP6 ATXN7L1 PHC3 SENP1 CTD-2017C7.3
BRD10 TET2 JARID2 HMGN1P2 GNA13 NUP153 USF3 CDC73 RNMT HIVEP2 SLFN5 CNOT1 EP300 FAM117B WAC SRRM1 AC010733.5 BRAF ZNF134 CDC42SE2 SCAF4 BPTF ELF1 RSBN1 KDM3A
ATXN7 EZR NCOA6 CCR7 PTBP3 CCNI CASP2 ANKRD17 RNF38 MTRNR2L6 P2RY10 PPTC7 ZHX2 KMT2C IGKV1-6 REL WAPL IGLV5-37 MAPK1IP1L TPT1P10 NECTIN4-AS1 XRN1 TAF3 CTD-2339M3.1 OXSR1
ZNF430 CHD2 TRAJ25 FOXP1 IKZF1 MTRNR2L11 PLAGL2 SPEN ZCCHC2 HLA-U FGF9 CCDC174 MTRNR2L10 ASB7 USP37 IGLJ3 ASH1L NCOA1 KANSL1 ZNF398 ARID2 BAZ1A PHF20 R3HDM1 MTRNR2L8
AC005086.2 ALMS1 GTF3AP2 MIMS1 RLF AP000936.1 USP24 WNK1 AIG1P1 UBE2V1P1 ZDHHC2 SIPA1L1 NDE1 AP000580.1 MED1 BIRC3 FBXL20 PAPOLG B4GALT1 LY9 ZC3H13 AFTPH DNAJC19P5 KAT6B GPATCH8
FNBP1 CD44 PABPC1 DDX18 PHACTR2P1 SETD5 TRAJ50 AC024060.1 TMEM131L OR7E26P C12orf42 RP11-14I17.1 NFAT5 PHF12 CEP350 NSD3 CCSER2 BCOR RP11-201O14.1 CTD-2010I16.1 SIK3 ZNF236 IGLV9-49 GPR183 RP11-603J24.9
RP11-392O18.2 JMY RP11-244H3.4 SESN3 IGLV2-5 ZNF585A TRAT1 HMGB1P7 TCP11L2 CNOT4 SFMBT1 PRDM4 KIF2A CTC-432M15.3 ZNF585B IGHV2-26 TRAJ27 CRKL ICE1 IGKJ4 TRAF6 CYP2F2P AC004824.1 AC004824.2 NEK4
SAP130 NCOA2 OTUD4 FOXJ3 ASXL2 TRBV24-1 HELB CBL SMAD3 BICRAL CEP97 SELL WDR44 NIPAL3 RPLP2 ETV6 RP11-397P13.6 ZNF609 DDX6 SEC24B ABLIM1 CEP135 QRSL1P3 ATXN2 SMG7
SYNRG DDI2 ARID5B FLACC1 GOLGA5P1 GPBP1 MAP3K9 SLAIN2 CTD-2370N5.3 ZBTB25 RALGAPB RP11-62J1.3 ELK4 ZNF175 PIK3C3 CDK12 IGLV2-28 ZBTB24 TRAV12-1 MAML2 BLOC1S5-TXNDC5 AL691477.1 AFF1 BCORL1 RP11-247I13.6
CHRAC1 KCNA3 RBL1 GID4 RC3H1 RHOA ETV3 SMARCC1 MT1XP1 SBNO1 RP11-254B13.4 ANKRD12 HIPK1 CREBBP ZNF165 SUMO2P16 FRS2 EPG5 PHLPP1 CLASP1 ZSWIM6 DCP1B MARF1 HK2 AC074338.4
AC131263.1 SLC12A6 ZEB1 SERPINB2 CRLF3 AC020550.7 NSD1 IGKJ3 MXI1 REST RP11-537I16.2 PGBD4P1 YWHAQP6 EIF4EP1 RPL30 CTA-331F8.1 PTPRC POU2F1 MTRR TUT4 ZMYM5 CD55 UTY CACYBPP1 TYW5
BRWD3 TRAJ32 ZNF292 ZNF217 RPL36AP33 FBXO34 EDAR ITCH THAP2 TRAV39 RBM27 ZBTB11 KDM3B ELF4 ZNF571 DUSP18 LARP4B RBM33 H2AZP4 YLPM1 SART3 PHLPP2 DCAKD RANBP9 CCNT1
